smooth muscle cell chemotaxis
Bos taurus, Gene Ontology annotations

The directed movement of a smooth muscle cell in response to an external stimulus.

Identifier: GO:0071670
Parent terms: is a smooth muscle cell migration; is a cell chemotaxis
Aspect: biological process
Evidence codes: IEA electronic annotation

Genes annotated directly (1):
- PDGFRB (platelet derived growth factor receptor beta): involved in, IEA
